GO term: DNA recombinase assembly
Species: Macaca mulatta
Database: Gene Ontology annotations
Description: The aggregation, arrangement and bonding together of strand exchange proteins (recombinases) into higher order oligomers on single-stranded DNA.
Identifier: GO:0000730
Synonyms: Rad51 nucleoprotein filament formation
Parent terms: is a protein-DNA complex assembly; is a DNA repair complex assembly; part of double-strand break repair via synthesis-dependent strand annealing
Child terms with annotated genes: meiotic DNA recombinase assembly (1)
Aspect: biological process
Evidence codes: IBA biological aspect of ancestor; IEA electronic annotation

Genes annotated directly (1):
- RAD51 (RAD51 recombinase): involved in, IBA

Genes annotated directly: involved in, IEA (4):
- BRCA2 (BRCA2 DNA repair associated)
- RAD52 (RAD52 homolog, DNA repair protein)
- SPIDR (scaffold protein involved in DNA repair)
- SWSAP1 (SWIM-type zinc finger 7 associated protein 1)

Further genes annotated to more specific terms (1):
RAD51C
